Organism: Homo sapiens
Source: HGNC gene groups

Members (14):
SLC9A6 SLC9A2 SLC9D1 SLC9B2 SLC9A5 SLC9A1 SLC9A7 SLC9A3 SLC9A9 SLC9B1 SLC9C2 SLC9A8 SLC9A4 SLC9C1

Gene group: Solute carrier family 9 (SLC9)
References: PMID:23506868.
Identifier: HGNC group 2162
Parent terms: subgroup of Solute carrier families (SLC)
